Organism: Homo sapiens
Source: MSigDB 2026.2.Hs, GO biological process

Members (33):
ADORA2A ADRB3 AGRP BSX CARTPT CCK CNTN2 CPT1A GDF15 GFRAL GHRL GHSR GNAI1 GUCA2B HCRT IAPP MC4R NAPEPLD NMU NPSR1 NPY NPY1R NPY2R NPY5R OPN3
OPRD1 OPRK1 OXT P2RY1 PYY SLC24A4 STAT3 TACR1

Set: GOBP_EATING_BEHAVIOR
eating behavior
Exact source: GO:0042755
